Organism: Homo sapiens
Source: Enrichr library Virus-Host PPI P-HIPSTer 2020
Set type: human proteins that interact, or are predicted to interact, with a virus or viral protein
Resource: http://phipster.org/

Genes (9):
YWHAH, YWHAZ, YWHAE, YWHAB, B2M, YWHAQ, SFN, YWHAG, GRB2

Gene set: Yellow fever virus non-structural protein NS1
